Organism: Homo sapiens
Source: Harmonizome dataset PFOCR Pathway Figure Associations 2024
Set type: pathway
Association: protein-pathway associations extracted from figures in published literature
Measurement: association by literature curation

Genes (8):
- SEMA3A (semaphorin 3A)
- TRPC3 (transient receptor potential cation channel subfamily C member 3)
- MAG (myelin associated glycoprotein)
- TRPC1 (transient receptor potential cation channel subfamily C member 1)
- TRPC6 (transient receptor potential cation channel subfamily C member 6)
- DCC (DCC netrin 1 receptor)
- BDNF (brain derived neurotrophic factor)
- NGF (nerve growth factor)

Gene list: PMC3133775__F2
Second messengers and membrane trafficking direct and organize growth cone steering (Pathway Figure Optical Character Recognition, )
Study: PMC3133775
Link: https://pfocr.wikipathways.org/figures/PMC3133775__F2.html
